Organism: Mus musculus
Source: Gene Ontology annotations
Aspect: molecular function
Evidence codes: IBA biological aspect of ancestor; IEA electronic annotation; ISO sequence orthology

Genes annotated directly (1):
- Pigv (phosphatidylinositol glycan anchor biosynthesis, class V): enables, IBA; IEA; ISO

GO term: dol-P-Man:Man(1)GlcN-acyl-PI alpha-1,6-mannosyltransferase activity
Catalysis of the transfer of an alpha-D-mannosyl residue from dolichol-P-mannose to Man(1)-GlcN-acyl-PI, forming an alpha-(1->6)-D-mannosyl-D-mannose linkage. This transfers the second mannose to the GPI precursor.
Identifier: GO:0120563
Synonyms: glycosylphosphatidylinositol-mannosyltransferase II activity; GPI-MT-II activity
Parent terms: is a alpha-1,6-mannosyltransferase activity; is a GPI mannosyltransferase activity
